Mild global developmental delay
Homo sapiens, Human Phenotype Ontology gene annotations

A mild delay in the achievement of motor or mental milestones in the domains of development of a child.

Identifier: HP:0011342
Synonyms: Global developmental delay, mild
Parent terms: is a Global developmental delay

Genes with this phenotype in their diseases (113):
- SPATA7 (spermatogenesis associated 7): Severe early-childhood-onset retinal dystrophy (ORPHA:364055, occasional)
- SEC61A1 (SEC61 translocon subunit alpha 1): hyperuricemic nephropathy, familial juvenile type 4 (OMIM:617056, 1/6)
- EYA1 (EYA transcriptional coactivator and phosphatase 1): branchiootorenal syndrome 1 (OMIM:113650, 2/17)
- CEP295 (centrosomal protein 295): Seckel syndrome (ORPHA:808, very frequent)
- NDP (norrin cystine knot growth factor NDP): Familial exudative vitreoretinopathy (ORPHA:891, occasional)
- SOX3 (SRY-box transcription factor 3): X-linked intellectual disability with isolated growth hormone deficiency (ORPHA:67045, occasional)
- FLVCR1 (FLVCR choline and heme transporter 1): neurodevelopmental disorder with microcephaly, absent speech, and hypotonia (OMIM:621060, 1/1)
- TBX4 (T-box transcription factor 4): 17q23.1q23.2 microdeletion syndrome (ORPHA:261279, very frequent)
- MT-TK (mitochondrially encoded tRNA lysine): Mitochondrial DNA-related cardiomyopathy and hearing loss (ORPHA:1349, very frequent)
- ALMS1 (ALMS1 centrosome and basal body associated protein): Severe early-childhood-onset retinal dystrophy (ORPHA:364055, occasional)
- TANGO2 (transport and golgi organization 2 homolog): Recurrent metabolic encephalomyopathic crises-rhabdomyolysis-cardiac arrhythmia-intellectual disability syndrome (ORPHA:480864, occasional)
- KCNJ13 (potassium inwardly rectifying channel subfamily J member 13): Severe early-childhood-onset retinal dystrophy (ORPHA:364055, occasional)
- LRP5 (LDL receptor related protein 5): Osteosclerosis-developmental delay-craniosynostosis syndrome (ORPHA:178377, occasional); Familial exudative vitreoretinopathy (ORPHA:891, occasional)
- PLK4 (polo like kinase 4): Seckel syndrome (ORPHA:808, very frequent)
- DHTKD1 (dehydrogenase E1 and transketolase domain containing 1): 2-aminoadipic 2-oxoadipic aciduria (OMIM:204750, 2/2)
- ATRIP (ATR interacting protein): Seckel syndrome (ORPHA:808, very frequent)
- GJA1 (gap junction protein alpha 1): Oculodentodigital dysplasia (ORPHA:2710, frequent); oculodentodigital dysplasia, autosomal recessive (OMIM:257850)
- PEPD (peptidase D): prolidase deficiency (OMIM:170100, 2/4)
- EIF4A2 (eukaryotic translation initiation factor 4A2): neurodevelopmental disorder with hypotonia and speech delay, with or without seizures (OMIM:620455, 1/1)
- CABP4 (calcium binding protein 4): Severe early-childhood-onset retinal dystrophy (ORPHA:364055, occasional)
- PRKAR1A (protein kinase cAMP-dependent type I regulatory subunit alpha): Acrodysostosis 1 with or without hormone resistance (OMIM:101800, 2/2)
- PPP2R5C (protein phosphatase 2 regulatory subunit B'gamma): Houge-Janssens syndrome 4 (OMIM:621185, 11/13)
- LRAT (lecithin retinol acyltransferase): Severe early-childhood-onset retinal dystrophy (ORPHA:364055, occasional)
- CDH2 (cadherin 2): Attention Deficit-Hyperactivity Disorder 8 (OMIM:619957, 1/3)
- NIN (ninein): Seckel syndrome (ORPHA:808, very frequent)
- ADNP (activity dependent neuroprotector homeobox): Helsmoortel-Van der Aa syndrome (ORPHA:404448, occasional)
- DOT1L (DOT1 like histone lysine methyltransferase): Nil-Deshwar neurodevelopmental syndrome (OMIM:621265, 1/4)
- DNA2 (DNA replication helicase/nuclease 2): Seckel syndrome (ORPHA:808, very frequent)
- AASS (aminoadipate-semialdehyde synthase): Hyperlysinemia (ORPHA:2203, occasional)
- SF3B2 (splicing factor 3b subunit 2): craniofacial microsomia 1 (OMIM:164210, 3/8)
- RRAS2 (RAS related 2): noonan syndrome 12 (OMIM:618624, 1/9)
- AP3B1 (adaptor related protein complex 3 subunit beta 1): Hermansky-Pudlak syndrome 2 (OMIM:608233, 2/2)
- ELFN1 (extracellular leucine rich repeat and fibronectin type III domain containing 1): Dursun-Ozgul neurodevelopmental syndrome (OMIM:621344, 1/1)
- NFE2L2 (NFE2 like bZIP transcription factor 2): immunodeficiency, developmental delay, and hypohomocysteinemia (OMIM:617744, 4/4)
- CEP152 (centrosomal protein 152): Seckel syndrome (ORPHA:808, very frequent)
- PDP1 (pyruvate dehydrogenase phosphatase catalytic subunit 1): Pyruvate dehydrogenase phosphatase deficiency (ORPHA:79246, frequent)
- RPS6KC1 (ribosomal protein S6 kinase C1): neurodevelopmental disorder with spasticity, thin corpus callosum, and decreased brain white matter (OMIM:621460, 6/11)
- CENATAC (centrosomal AT-AC splicing factor): mosaic variegated aneuploidy syndrome 4 (OMIM:620153, 2/2)
- WDR26 (WD repeat domain 26): Intellectual disability-seizures-abnormal gait-facial dysmorphism syndrome (ORPHA:513456, frequent)
- COG1 (component of oligomeric golgi complex 1): COG1-congenital disorder of glycosylation (OMIM:611209); COG1-CDG (ORPHA:263508, occasional)
- SIX1 (SIX homeobox 1): branchiootorenal syndrome 1 (OMIM:113650, 2/17)
- OTX2 (orthodenticle homeobox 2): Severe early-childhood-onset retinal dystrophy (ORPHA:364055, occasional)
- TRAIP (TRAF interacting protein): Seckel syndrome (ORPHA:808, very frequent)
- TMEM163 (transmembrane protein 163): leukodystrophy, hypomyelinating, 25 (OMIM:620243, 2/2)
- RAI1 (retinoic acid induced 1): Smith-Magenis syndrome (OMIM:182290, 2/2)
- LRRC7 (leucine rich repeat containing 7): autosomal dominant intellectual developmental disorder 77 (OMIM:621415, 8/8)
- ZRSR2 (zinc finger CCCH-type, RNA binding motif and serine/arginine rich 2): orofaciodigital syndrome 21 (OMIM:301132, 4/5)
- CTSK (cathepsin K): Pycnodysostosis (ORPHA:763, occasional)
- RBBP8 (RB binding protein 8, endonuclease): Seckel syndrome 2 (OMIM:606744); Seckel syndrome (ORPHA:808, very frequent)
- ASPA (aspartoacylase): Mild Canavan disease (ORPHA:314918, frequent)
- PHKB (phosphorylase kinase regulatory subunit beta): Glycogen storage disease due to liver and muscle phosphorylase kinase deficiency (ORPHA:79240, occasional)
- GTF2H4 (general transcription factor IIH subunit 4): (OMIM:621435, 1/1)
- NSMCE3 (NSE3 component of SMC5/6 complex): lung disease, immunodeficiency, and chromosome breakage syndrome; (OMIM:617241)
- TOP3A (DNA topoisomerase III alpha): microcephaly, growth restriction, and increased sister chromatid exchange 2 (OMIM:618097, 4/10)
- DOLK (dolichol kinase): DK1-CDG (ORPHA:91131, frequent)
- TCF12 (transcription factor 12): TCF12-related craniosynostosis (OMIM:615314, 2/72)
- PTBP1 (polypyrimidine tract binding protein 1): STAD syndrome (OMIM:621495, 1/1)
- PTF1A (pancreas associated transcription factor 1a): pancreatic agenesis 2 (OMIM:615935, 1/14)
- AMT (aminomethyltransferase): glycine encephalopathy 2 (OMIM:620398, 1/1)
- CPAP (centrosome assembly and centriole elongation protein): Seckel syndrome (ORPHA:808, very frequent)
- KCNJ11 (potassium inwardly rectifying channel subfamily J member 11): DEND syndrome (ORPHA:79134, frequent)
- PCNT (pericentrin): Seckel syndrome (ORPHA:808, very frequent)
- ATP5F1B (ATP synthase F1 subunit beta): hypermetabolism due to uncoupled mitochondrial oxidative phosphorylation 2 (OMIM:620085, 2/2)
- PTPMT1 (protein tyrosine phosphatase mitochondrial 1): neurodevelopmental disorder with ataxia and brain abnormalities (OMIM:621199, 5/6)
- KCNK3 (potassium two pore domain channel subfamily K member 3): developmental delay with sleep apnea (OMIM:621402, 4/8)
- ACAD8 (acyl-CoA dehydrogenase family member 8): Isobutyryl-CoA dehydrogenase deficiency (ORPHA:79159, occasional)
- ALDH4A1 (aldehyde dehydrogenase 4 family member A1): Hyperprolinemia type 2 (ORPHA:79101, occasional)
- NUP85 (nucleoporin 85): Seckel syndrome (ORPHA:808, very frequent)
- CEP63 (centrosomal protein 63): Seckel syndrome (ORPHA:808, very frequent)
- PLCB4 (phospholipase C beta 4): auriculocondylar syndrome 2 (OMIM:614669, 3/13)
- DBR1 (debranching RNA lariats 1): encephalitis, acute, infection (viral)-induced, susceptibility to, 11 (OMIM:619441, 1/7)
- RCC1 (regulator of chromosome condensation 1): infection-induced acute-onset axonal neuropathy (OMIM:621333, 1/24)
- GABRA1 (gamma-aminobutyric acid type A receptor subunit alpha1): developmental and epileptic encephalopathy, 19 (OMIM:615744, 2/2)
- MAP1B (microtubule associated protein 1B): periventricular nodular heterotopia 9 (OMIM:618918, 5/10)
- NONO (non-POU domain containing octamer binding): intellectual developmental disorder, X-linked, syndromic 34 (OMIM:300967)
- B4GALT7 (beta-1,4-galactosyltransferase 7): Ehlers-Danlos syndrome, spondylodysplastic type, 1 (OMIM:130070, occasional)
- TSPAN12 (tetraspanin 12): Familial exudative vitreoretinopathy (ORPHA:891, occasional)
- NSMCE2 (NSE2 SUMO ligase component of SMC5/6 complex): Seckel syndrome (ORPHA:808, very frequent)
- TPP2 (tripeptidyl peptidase 2): immunodeficiency 78 with autoimmunity and developmental delay (OMIM:619220, 1/2)
- RPE65 (retinoid isomerohydrolase RPE65): Severe early-childhood-onset retinal dystrophy (ORPHA:364055, occasional)
- DHRS3 (dehydrogenase/reductase 3): craniosynostosis-scoliosis syndrome (OMIM:621499, 3/8)
- ZNF462 (zinc finger protein 462): Weiss-Kruszka syndrome (OMIM:618619)
- ALB (albumin): Congenital analbuminemia (ORPHA:86816, occasional)
- NOTCH3 (notch receptor 3): autosomal recessive cerebral arteriopathy with subcortical infarcts and leukoencephalopathy 1 (OMIM:621295, 2/2)
- KDM2B (lysine demethylase 2B): neurodevelopmental disorder with congenital cardiac defects and variable renal and ocular abnormalities (OMIM:621474, 4/7)
- ABCA2 (ATP binding cassette subfamily A member 2): intellectual developmental disorder with poor growth and with or without seizures or ataxia (OMIM:618808, 3/3)
- NARS2 (asparaginyl-tRNA synthetase 2, mitochondrial): DEND syndrome (ORPHA:79134, frequent)
- PPP2R3C (protein phosphatase 2 regulatory subunit B''gamma): XY type gonadal dysgenesis-associated anomalies syndrome (ORPHA:1770, very frequent)
- SNF8 (SNF8 subunit of ESCRT-II): neurodevelopmental disorder plus optic atrophy (OMIM:620784, 3/4)
- SGSM3 (small G protein signaling modulator 3): autosomal recessive intellectual developmental disorder 84 (OMIM:620401, 13/13)
- ACTB (actin beta): developmental malformations-deafness-dystonia syndrome (OMIM:607371, 2/2); ACTB-associated syndromic thrombocytopenia (OMIM:620475, 6/7)
- ABCC8 (ATP binding cassette subfamily C member 8): DEND syndrome (ORPHA:79134, frequent)
- ERMARD (ER membrane associated RNA degradation): periventricular nodular heterotopia 6 (OMIM:615544, 1/1)
- FTCD (formimidoyltransferase cyclodeaminase): Formiminoglutamic aciduria (ORPHA:51208, occasional)
- POLRMT (RNA polymerase mitochondrial): combined oxidative phosphorylation deficiency 55 (OMIM:619743, 1/8)
- TBX2 (T-box transcription factor 2): vertebral anomalies and variable endocrine and T-cell dysfunction (OMIM:618223, 1/4)
- OCRL (OCRL inositol polyphosphate-5-phosphatase): Dent disease type 2 (OMIM:300555, 3/4)
- RNF168 (ring finger protein 168): RIDDLE syndrome (OMIM:611943)
- LCA5 (lebercilin LCA5): Severe early-childhood-onset retinal dystrophy (ORPHA:364055, occasional)
- ZNF408 (zinc finger protein 408): Familial exudative vitreoretinopathy (ORPHA:891, occasional)
- RNU5B-1 (RNA, U5B small nuclear 1): neurodevelopmental disorder with seizures and joint laxity (OMIM:621302, 1/10)
- ATR (ATR checkpoint kinase): Seckel syndrome (ORPHA:808, very frequent)
- GNB2 (G protein subunit beta 2): neurodevelopmental disorder with hypotonia and dysmorphic facies (OMIM:619503, 2/12)
- POLR1A (RNA polymerase I subunit A): acrofacial dysostosis Cincinnati type (OMIM:616462, 1/1)
- MCM4 (minichromosome maintenance complex component 4): primary immunodeficiency with natural-killer cell deficiency and adrenal insufficiency (OMIM:609981, 5/6)
- SOX9 (SRY-box transcription factor 9): campomelic dysplasia (OMIM:114290, 1/5)
- PLP1 (proteolipid protein 1): Pelizaeus-Merzbacher disease in female carriers (ORPHA:280229, occasional)
- IARS1 (isoleucyl-tRNA synthetase 1): Growth delay-intellectual disability-hepatopathy syndrome (ORPHA:541423, occasional)
- CENPE (centromere protein E): Seckel syndrome (ORPHA:808, very frequent)
- CDC6 (cell division cycle 6): Meier-Gorlin syndrome 5 (OMIM:613805, 1/1)
- CTNNB1 (catenin beta 1): Familial exudative vitreoretinopathy (ORPHA:891, occasional)
- PRPH2 (peripherin 2): Severe early-childhood-onset retinal dystrophy (ORPHA:364055, occasional)
- FZD4 (frizzled class receptor 4): Familial exudative vitreoretinopathy (ORPHA:891, occasional)

Genes in whose patients this phenotype was looked for and not seen (1):
- RNU4-2 (RNA, U4 small nuclear 2): neurodevelopmental disorder with hypotonia, brain anomalies, distinctive facies, and absent language (OMIM:620851, 0/45)
